Organism: Homo sapiens
Source: miEAA, miRTarBase mature

microRNAs (57):
- hsa-miR-3689d
- hsa-miR-6741-5p
- hsa-miR-6797-5p
- hsa-miR-30c-5p
- hsa-miR-20a-5p
- hsa-miR-6127
- hsa-miR-17-5p
- hsa-miR-1321
- hsa-miR-186-5p
- hsa-miR-20b-5p
- hsa-miR-6883-5p
- hsa-miR-30b-5p
- hsa-miR-6133
- hsa-miR-6785-5p
- hsa-miR-106b-5p
- hsa-miR-1207-5p
- hsa-miR-484
- hsa-miR-1287-5p
- hsa-miR-1909-3p
- hsa-miR-4763-3p
- hsa-miR-6786-5p
- hsa-miR-4785
- hsa-miR-335-5p
- hsa-miR-4316
- hsa-miR-6825-5p
- hsa-miR-940
- hsa-miR-6722-3p
- hsa-miR-6134
- hsa-miR-30e-5p
- hsa-miR-1307-5p
- hsa-miR-30a-5p
- hsa-miR-6893-5p
- hsa-miR-4510
- hsa-miR-149-3p
- hsa-miR-4728-5p
- hsa-miR-1233-5p
- hsa-miR-146a-3p
- hsa-miR-6851-5p
- hsa-miR-6077
- hsa-miR-93-5p
- hsa-miR-30d-5p
- hsa-miR-3135b
- hsa-miR-519d-3p
- hsa-miR-6781-5p
- hsa-miR-1827
- hsa-miR-7112-5p
- hsa-miR-6768-5p
- hsa-miR-6778-5p
- hsa-miR-6130
- hsa-miR-6808-5p
- hsa-miR-1249-5p
- hsa-miR-196a-3p
- hsa-miR-4756-5p
- hsa-miR-6129
- hsa-miR-615-3p
- hsa-miR-4710
- hsa-miR-4739

microRNA set: PLXNA1
